Set: Peroxisome
Species: Mus musculus
Database: Enrichr library KEGG 2019 Mouse
Set type: genes taking part in a curated pathway
Resource: https://www.kegg.jp/

Genes (84):
Abcd1, Abcd2, Abcd3, Abcd4, Acaa1a, Acaa1b, Acot8, Acox1, Acox2, Acox3, Acsl1, Acsl3, Acsl4, Acsl5, Acsl6, Agps, Agxt, Amacr, Dao, Baat, Cat, Crat, Crot, Scp2, Ddo,
Decr2, Dhrs4, Ech1, Eci2, Eci3, Ehhadh, Ephx2, Far1, Far2, Gnpat, Gstk1, Hacl1, Hao1, Hao2, Hmgcl, Hmgcll1, Hsd17b4, Idh1, Idh2, Mlycd, Mpv17, Mpv17l, Mpv17l2, Mvk, Nos2,
Nudt12, Nudt19, Nudt7, Paox, Pecr, Pex10, Pex11a, Pex11b, Pex11g, Pex12, Pex13, Pex14, Pex16, Pex19, Pex2, Pex26, Pex3, Pex5, Pex5l, Pex6, Pex7, Phyh, Pipox, Pmvk, Prdx1,
Prdx5, Pxmp2, Pxmp4, Slc25a17, Slc27a2, Sod1, Sod2, Xdh, Pex1
